# Congenital sodium diarrhea ORPHA:103908

Organism: Homo sapiens
Source: Enrichr library Orphanet Augmented 2021
Set type: genes associated with a disease
Resource: http://www.orphadata.org/

Genes (102):
ACE2, AGR3, AKR7A3, ALPI, AMN, ANO9, AOC1, APOBEC1, ARHGEF10L, ATP2C2, B3GNT3, BAIAP2L2, BNIP5, BTNL3, CDC42BPG, CDH17, CDHR2, CDHR5, CDX1, CEACAM5, CEACAM7, CES2, CHAD, CLCA1, CLCA4,
CLDN23, CLRN3, CNNM4, CRACR2B, DEFA5, DEFA6, DNM2, DUOXA2, ELMO3, ENTPD8, EPS8L3, ESRRA, FAAH, FAM3D, FCGBP, FHIP1B, FUT3, GAK, GBA2, GDPD3, GPR15LG, GPT, GRAMD4, GUCA2A, GUCA2B,
GUCY2C, HSD11B2, IHH, KLC4, KRT20, LGALS4, LMNTD2, LRRC31, MEP1A, MFSD6L, MINK1, MOGAT2, MS4A8, MST1R, MUC13, MUC2, MYO15B, MYO1A, MYO7B, NHERF4, NOXA1, OLFM4, OPLAH, OVOL1, PHGR1,
PLBD1, PLEKHG6, PLXNB2, PPP1R14D, PRR15L, RAPGEFL1, RETNLB, RNF186, SACK1E, SDCBP2, SEMA4B, SEMA4G, SI, SLC13A2, SLC26A3, SLC5A1, SLC9A3, SPINT1, ST14, TFF3, TJP3, TMEM238L, TMIGD1, TRIM31, TSPAN8,
UGT1A10, ZBTB7B
